GO term: hyaluronan metabolic process
Species: Danio rerio
Database: Gene Ontology annotations
Description: The chemical reactions and pathways involving hyaluronan, the naturally occurring anionic form of hyaluronic acid. Hyaluronan is a type of non-sulfated glycosaminoglycan composed of the repeating disaccharide unit beta(1,4)-D-glucuronic acid-beta(1,3)-N-acetyl-D-glucosamine.
Identifier: GO:0030212
Synonyms: hyaluronan metabolism
Parent terms: is a glycosaminoglycan metabolic process
Child terms with annotated genes: hyaluronan biosynthetic process (2); hyaluronan catabolic process (7)
Aspect: biological process
Evidence codes: IEA electronic annotation

Genes annotated directly: involved in, IEA (5):
itih6, itih3a.1, itih2, itih5, itih3a.2

Further genes annotated to more specific terms (9):
cemip2, gusb, has1, has3, hyal2a, hyal2b, hyal3, hyal4, si:dkey-72l14.3
